Curated Gene Ontology annotations of one organism
Evidence codes: ISS sequence or structural similarity

cytoplasm (cellular component, GO:0005737)
- RpS29 (Small ribosomal subunit protein uS14): located in, ISS

cytosolic small ribosomal subunit (cellular component, GO:0022627)
- RpS29: part of, ISS

ribosome (cellular component, GO:0005840)
- RpS29: part of, ISS

rough endoplasmic reticulum (cellular component, GO:0005791)
- RpS29: located in, ISS

zinc ion binding (molecular function, GO:0008270)
- RpS29: enables, ISS

cytoplasmic translation (biological process, GO:0002181)
- RpS29: involved in, ISS

Organism: Scarabaeus laticollis
